Organism: Macaca mulatta
Source: Gene Ontology annotations
Aspect: biological process
Evidence codes: IBA biological aspect of ancestor; IEA electronic annotation

Genes annotated directly (1):
- LMO2 (LIM domain only 2): involved in, IBA

Genes annotated directly: involved in, IEA (9):
ATF4 IL3 KDR KIT KITLG KMT2A TGFBR2 TPO ZFPM1

GO term: embryonic hemopoiesis
The stages of blood cell formation that take place within the embryo.
Identifier: GO:0035162
Synonyms: embryonic haematopoiesis; embryonic haemopoiesis; embryonic hematopoiesis
Parent terms: is a hemopoiesis; is a embryonic organ development
